Organism: Homo sapiens
Source: Harmonizome dataset Pathway Commons Protein-Protein Interactions
Set type: interacting protein
Association: protein-protein associations from low-throughput or high-throughput protein-protein interaction data
Measurement: association by data aggregation

Genes (21):
- PCOLCE (procollagen C-endopeptidase enhancer)
- EXOC6 (exocyst complex component 6)
- PRMT6 (protein arginine methyltransferase 6)
- SUV39H1 (SUV39H1 histone lysine methyltransferase)
- MFAP5 (microfibril associated protein 5)
- LONP1 (lon peptidase 1, mitochondrial)
- TLL1 (tolloid like 1)
- UBC (ubiquitin C)
- KDM1A (lysine demethylase 1A)
- CDC37 (cell division cycle 37, HSP90 cochaperone)
- TLL2 (tolloid like 2)
- AP1M2 (adaptor related protein complex 1 subunit mu 2)
- RNF32 (ring finger protein 32)
- ECSIT (ECSIT signaling integrator)
- RAD23A (RAD23 nucleotide excision repair protein A)
- TRIP13 (thyroid hormone receptor interactor 13)
- COL2A1 (collagen type II alpha 1 chain)
- MFAP2 (microfibril associated protein 2)
- BMP1 (bone morphogenetic protein 1)
- APOE (apolipoprotein E)
- MAST1 (microtubule associated serine/threonine kinase 1)

Set: LOXL4
lysyl oxidase-like 4. This gene encodes a member of the lysyl oxidase gene family. The prototypic member of the family is essential to the biogenesis of connective tissue, encoding an extracellular copper-dependent amine oxidase that catalyses the first step in the formation of crosslinks in collagens and elastin. A highly conserved amino acid sequence at the C-terminus end appears to be sufficient for amine oxidase activity, suggesting that each family member may retain this function. The N-terminus is poorly conserved and may impart additional roles in developmental regulation, senescence, tumor suppression, cell growth control, and chemotaxis to each member of the family. [provided by RefSeq, Jul 2008] (NCBI Entrez Gene Database, 84171)
Link: http://www.ncbi.nlm.nih.gov/gene/84171
